Organism: Homo sapiens
Source: Rat Genome Database disease ontology annotations
Evidence codes: IAGP association of genotype and phenotype

Genes annotated directly (1):
- SLC32A1 (solute carrier family 32 member 1): IAGP from ClinVar; IAGP from OMIM; IAGP from ClinVar PMID:25741868

Disease: developmental and epileptic encephalopathy 114
A developmental and epileptic encephalopathy that is characterized by moderately to severely impaired intellectual development, onset of epilepsy within the first 18 months of life, and a choreiform, dystonic, or dyskinetic movement disorder and that has material basis in heterozygous mutation in the SLC32A1 gene on chromosome 20q11.
Identifier: DOID:0051086
Synonyms: DEE114
Parent terms: is a autosomal dominant disease; is a developmental and epileptic encephalopathy
